Organism: Danio rerio
Source: ZFIN single-gene phenotypes, by affected structure or process
Aspect: biological process

Genes whose perturbation gives this phenotype (1):
- lepr (leptin receptor): (decreased magnitude) lepr<sa1508/sa1508> ZDB-PUB-160224-3

Further genes annotated to more specific terms (1):
nr4a1

Phenotype: response to glucose
Any process that results in a change in state or activity of a cell or an organism (in terms of movement, secretion, enzyme production, gene expression, etc.) as a result of a glucose stimulus.
Identifier: GO:0009749
Synonyms: response to glucose stimulus
Parent terms: is a response to hexose
Child terms with annotated genes: cellular response to glucose stimulus (1)
